Organism: Danio rerio
Source: Alliance of Genome Resources curated wild-type expression
Aspect: zebrafish anatomy

Genes expressed here (289):
- abch1: (Adult, RT-PCR) PMID:19926124
- acadm: (Adult, RT-PCR) PMID:41890904
- acat1: (Adult, RT-PCR) PMID:41890904
- acsf2: (Adult, RT-PCR) PMID:41890904
- acta1a: (Pharyngula:Prim-5, RT-PCR) PMID:29420541; (Adult, RT-PCR) PMID:29420541; 14 more
- acta1b: (Juvenile:Days 30-44, RT-PCR) PMID:29420541; (Larval:Protruding-mouth, RT-PCR) PMID:29420541; 15 more
- actc1a: (Pharyngula:High-pec, RT-PCR) PMID:29420541; (Hatching:Long-pec, RNA in situ) PMID:29420541; 16 more
- actc1b: (Hatching:Long-pec, RT-PCR) PMID:29420541; (Larval:Days 21-29, RT-PCR) PMID:29420541; 14 more
- actn2b: (Larval:Day 5, immunohistochemistry) PMID:22253474
- actn3a: (Hatching:Long-pec, RNA in situ) PMID:22253474
- actn3b: (Hatching:Long-pec, RNA in situ) PMID:22253474
- adamts10: (Adult, RT-PCR) PMID:25879701
- adamts12: (Adult, RT-PCR) PMID:25879701
- adamts14: (Adult, RT-PCR) PMID:25879701
- adamts15a: (Adult, RT-PCR) PMID:25879701
- adamts16: (Adult, RT-PCR) PMID:25879701
- adamts17: (Adult, RT-PCR) PMID:25879701
- adamts18: (Adult, RT-PCR) PMID:25879701
- adamts2a: (Adult, RT-PCR) PMID:25879701
- adamts3: (Adult, RT-PCR) PMID:25879701
- adamts5: (Adult, RT-PCR) PMID:25879701
- adamts6: (Adult, RT-PCR) PMID:25879701
- adamts7: (Adult, RT-PCR) PMID:25879701
- adamts8a: (Adult, RT-PCR) PMID:25879701
- adamts9: (Adult, RNA in situ) PMID:25879701
- adap2: (Adult, RT-PCR) PMID:24711647
- ahsa1a (activator of HSP90 ATPase activity 1a): (Hatching:Long-pec, RNA in situ) PMID:35830921; (Pharyngula:Prim-5, RNA in situ) PMID:35830921
- akt3a: (Adult, RT-PCR) PMID:34439993
- ankdd1b: (Larval:Day 4, RNA in situ); (Hatching:Long-pec, RNA in situ); 4 more
- ankrd1a: (Adult, RT-PCR) PMID:30252882; (Adult, RT-PCR) PMID:34439993
- ankrd1b: (Adult, RT-PCR) PMID:30252882
- ankrd2: (Adult, RT-PCR) PMID:30252882
- ap1m1: (Adult, RT-PCR) PMID:20652956
- ap1m2: (Adult, RT-PCR) PMID:20652956
- apaf1: (Adult, RT-PCR) PMID:34439993
- aplnra: (Adult, RT-PCR) PMID:30252882
- aplnrb: (Adult, RT-PCR) PMID:30252882
- apobec2a: (Pharyngula:Prim-5, RNA in situ) PMID:20440001
- asb11: (Adult, immunohistochemistry) PMID:22512762
- atg9a: (Adult, RT-PCR) PMID:34439993
- atg9b: (Adult, RT-PCR) PMID:34439993
- atl1: (Adult, RT-PCR) PMID:32315314
- atp1a2a: (Hatching:Pec-fin, RNA in situ) PMID:23097043; (Pharyngula:Prim-15, RNA in situ) PMID:23097043
- atp5f1a: (Adult, western) PMID:33644064
- baxa: (Adult, RT-PCR) PMID:34439993
- bbc3: (Adult, RT-PCR) PMID:34439993
- bcl2l1: (Adult, western) PMID:34439993; (Adult, RT-PCR) PMID:34439993
- becn1: (Adult, RT-PCR) PMID:34439993
- bin1b: (Pharyngula:Prim-5, RNA in situ) PMID:24549043; (Hatching:Long-pec, RNA in situ) PMID:24549043
- bscl2: (Adult, RT-PCR) PMID:32315314
- camk1db: (Larval:Day 5, immunohistochemistry) PMID:22107949
- canx: (Adult, RT-PCR) PMID:23873374
- cap1: (Larval:Day 5, immunohistochemistry) PMID:23022774; (Adult, immunohistochemistry) PMID:23022774; 1 more
- cap2: (Larval:Protruding-mouth, immunohistochemistry) PMID:23022774; (Adult, RT-PCR) PMID:23022774; 4 more
- capn1: (Adult, RT-PCR) PMID:34439993
- casp3a: (Adult, RT-PCR) PMID:34439993
- casp9: (Adult, RT-PCR) PMID:34439993
- casq1a: (Adult, western) PMID:32372920; (Adult, RT-PCR) PMID:32372920; 1 more
- casq1b (calsequestrin 1b): (Adult, western) PMID:32372920; (Adult, RT-PCR) PMID:32372920; 1 more
- casq2: (Adult, western) PMID:32372920; (Adult, RT-PCR) PMID:32372920
- cavin4a (caveolae associated protein 4a): (Adult, RT-PCR) PMID:27294373; (Pharyngula:Prim-5, RNA in situ) PMID:25231762
- cavin4b: (Pharyngula:Prim-5, RNA in situ) PMID:25231762; (Adult, RT-PCR) PMID:27294373
- cbfb: (Larval:Protruding-mouth, RNA in situ) PMID:20605922; (Pharyngula:Prim-25, RNA in situ) PMID:20605922
- ccdc3a: (Pharyngula:Prim-5, RNA in situ) PMID:26740941
- ccdc3b: (Pharyngula:Prim-5, RNA in situ) PMID:26740941
- ccn6: (Adult, immunohistochemistry) PMID:33644064; (Adult, western) PMID:33644064
- ccnd1: (Adult, RT-PCR) PMID:34439993
- ccne1: (Adult, RT-PCR) PMID:34439993
- ccng2: (Adult, RT-PCR) PMID:34439993
- cdkl5: (Hatching:Long-pec, RNA in situ) PMID:34913468; (Pharyngula:Prim-5, RNA in situ) PMID:34913468; 1 more
- cdkn1a: (Adult, RT-PCR) PMID:34439993
- celsr1a: (Adult, RNA in situ) PMID:35213071; (Juvenile:Days 30-44, RNA in situ) PMID:35213071
- celsr1b: (Adult, RNA in situ) PMID:35213071; (Juvenile:Days 30-44, RNA in situ) PMID:35213071
- celsr2: (Juvenile:Days 30-44, RNA in situ) PMID:35213071
- celsr3: (Juvenile:Days 30-44, RNA in situ) PMID:35213071
- chrna1: (Larval:Days 7-13, expression assay) PMID:20504969; (Adult, expression assay) PMID:20504969
- chrnb1: (Larval:Protruding-mouth, RNA in situ) PMID:22580045; (Pharyngula:Prim-5, RNA in situ) PMID:22580045
- chrnb1l: (Pharyngula:Prim-5, RNA in situ) PMID:22580045; (Larval:Protruding-mouth, RNA in situ) PMID:22580045
- ckma (creatine kinase, M-type a): (Hatching:Long-pec, RNA in situ) PMID:34575879; (Hatching:Long-pec, RNA in situ) PMID:30003105; 2 more
- ckmb: (Hatching:Long-pec, RNA in situ) PMID:31644553; (Pharyngula:Prim-5, RNA in situ) PMID:31644553
- clpp: (Adult, RT-PCR) PMID:41890904
- col1a1a: (Adult, RT-PCR) PMID:34439993
- col1a1b: (Adult, RT-PCR) PMID:34439993
- col1a2: (Adult, RT-PCR) PMID:34439993
- col2a1b (collagen, type II, alpha 1b): (Adult, RT-PCR) PMID:34439993
- cox4i1: (Adult, RT-PCR) PMID:25519729; (Adult, RT-PCR) PMID:20233836
- cox4i2: (Adult, RT-PCR) PMID:20233836; (Adult, RT-PCR) PMID:25519729
- cox5aa: (Adult, RT-PCR) PMID:20233836
- cox5ab (cytochrome c oxidase subunit 5Ab): (Adult, RT-PCR) PMID:20233836
- cox5b2: (Adult, RT-PCR) PMID:20233836
- cox5bb: (Adult, RT-PCR) PMID:20233836
- cox6a1: (Adult, RT-PCR) PMID:20233836
- cox6a2: (Adult, RT-PCR) PMID:20233836
- cox6b1: (Adult, RT-PCR) PMID:20233836
- cox6b2: (Adult, RT-PCR) PMID:20233836
- cox8a: (Adult, RT-PCR) PMID:20233836
- cox8b: (Adult, RT-PCR) PMID:20233836
- cpt1b: (Adult, RT-PCR) PMID:41890904
- csrp3: (Larval:Protruding-mouth, RNA in situ) PMID:30826063; (Larval:Day 5, RNA in situ) PMID:30826063
- cyc1 (cytochrome c1): (Adult, RT-PCR) PMID:34439993
- dcc: (Adult, RT-PCR) PMID:12351191
- ddx3xa (DEAD-box helicase 3 X-linked a): (Pharyngula:Prim-25, RNA in situ) PMID:41393511; (Pharyngula:Prim-5, RNA in situ) PMID:41393511
- desma: (Pharyngula:Prim-5, RNA in situ) PMID:25866181; (Segmentation:14-19 somites, RNA in situ) PMID:25866181
- dio1: (Adult, RT-PCR) PMID:27580812
- dio2: (Adult, RT-PCR) PMID:27580812
- dio3a (iodothyronine deiodinase 3a): (Adult, RT-PCR) PMID:27580812
- dio3b: (Adult, RT-PCR) PMID:27580812
- dlst: (Larval:Protruding-mouth, RNA in situ) PMID:25697682
- dnaja: (Pharyngula:Prim-5, RNA in situ) PMID:35830921
- dnajb6a: (Adult, northern) PMID:27642634
- dpm1: (Adult, RT-PCR) PMID:36979489
- elavl1a: (Adult, RT-PCR) PMID:34439993
- etfa (electron transfer flavoprotein subunit alpha): (Larval:Days 7-13, immunohistochemistry) PMID:23785301
- etv7: (Adult, RT-PCR) PMID:24357328
- fbxo25: (Adult, RT-PCR) PMID:34439993
- fbxo32: (Adult, RT-PCR) PMID:41890904; (Adult, RT-PCR) PMID:34439993; 1 more
- fhl1a (four and a half LIM domains 1a): (Segmentation:14-19 somites, RNA in situ) PMID:29735270
- fn1a: (Adult, RT-PCR) PMID:34439993
- foxo1a: (Adult, RT-PCR) PMID:34439993
- foxo3b (forkhead box O3b): (Adult, RT-PCR) PMID:34439993
- foxo4: (Adult, RT-PCR) PMID:34439993
- gadd45bb: (Adult, RT-PCR) PMID:34439993
- gja5a: (Adult, RT-PCR) PMID:20466054
- gnaq: (Adult, RT-PCR) PMID:34439993
- hdac8: (Pharyngula:Prim-5, RNA in situ) PMID:30246374; (Pharyngula:Prim-25, RNA in situ) PMID:30246374; 1 more
- hif1al: (Adult, RT-PCR) PMID:34439993
- hjv (hemojuvelin BMP co-receptor): (Adult, RT-PCR) PMID:21283739; (Adult, RT-PCR) PMID:21113736; 3 more
- hmgn1b: (Pharyngula:Prim-25, RNA in situ) PMID:31549395
- hsp70.1: (Adult, RT-PCR) PMID:41890904
- hsp90aa1.1 (heat shock protein 90 alpha family class A member 1, tandem duplicate 1): (Pharyngula:Prim-5, RNA in situ) PMID:35830921
- hspa9 (heat shock protein family A (Hsp70) member 9): (Adult, RT-PCR) PMID:41890904
- hspb1: (Adult, immunohistochemistry) PMID:19238587
- hspd1: (Adult, RT-PCR) PMID:41890904
- htr2cl1: (Adult, RT-PCR) PMID:22521866
- igf1: (Adult, RT-PCR) PMID:30252882; (Adult, RT-PCR) PMID:34439993
- igf1ra: (Adult, RT-PCR) PMID:34439993
- igf3: (Adult, RT-PCR) PMID:25798815
- igfbp1a (insulin like growth factor binding protein 1a): (Adult, RT-PCR) PMID:25519729
- ilk: (Hatching:Long-pec, RNA in situ) PMID:19800866
- itga11a: (Adult, RT-PCR) PMID:34439993
- junba: (Hatching:Long-pec, RNA in situ) PMID:20605922; (Larval:Protruding-mouth, RNA in situ) PMID:20605922
- klhl40a: (Adult, RT-PCR) PMID:23746549
- klhl40b: (Adult, RT-PCR) PMID:23746549
- klhl41b: (Hatching:Long-pec, RNA in situ) PMID:24268659; (Segmentation:1-4 somites, RNA in situ) PMID:24268659; 1 more
- ky: (Adult, RT-PCR) PMID:29914939
- lgi1a: (Juvenile:Days 30-44, RT-PCR) PMID:22053218
- lgi1b: (Juvenile:Days 30-44, RT-PCR) PMID:22053218
- lmna: (Hatching:Long-pec, RNA in situ) PMID:19800866; (Adult, RT-PCR) PMID:21479207
- lonp1: (Adult, RT-PCR) PMID:41890904
- lss: (Adult, RT-PCR) PMID:24357328
- lum: (Adult, RT-PCR) PMID:20551313
- map1lc3a: (Adult, RT-PCR) PMID:34439993
- map1lc3b: (Adult, western) PMID:22290406
- marcksa: (Adult, RT-PCR) PMID:27554589
- marcksb (myristoylated alanine-rich protein kinase C substrate b): (Adult, RT-PCR) PMID:27554589
- marcksl1a: (Adult, RT-PCR) PMID:27554589
- marcksl1b: (Adult, RT-PCR) PMID:27554589
- mcm3: (Adult, RT-PCR) PMID:34439993
- mcm6 (minichromosome maintenance complex component 6): (Adult, RT-PCR) PMID:34439993
- mdm2: (Adult, RT-PCR) PMID:34439993
- mecp2: (Pharyngula:Prim-5, RNA in situ) PMID:28371371
- mir133b: (Hatching:Long-pec, RNA in situ) PMID:23285158
- mir499a: (Hatching:Long-pec, RNA in situ) PMID:27262998
- mstna: (Adult, RT-PCR) PMID:17289047
- mstnb: (Adult, northern) PMID:12525249; (Adult, RT-PCR) PMID:17289047
- mt-nd4: (Adult, RT-PCR) PMID:34439993
- mt-nd5: (Adult, RT-PCR) PMID:34439993
- mtm1: (Pharyngula:Prim-5, RT-PCR) PMID:23818870; (Pharyngula:Prim-5, RNA in situ) PMID:23818870
- mtor (mechanistic target of rapamycin kinase): (Adult, RT-PCR) PMID:34439993
- mybpc3: (Hatching:Long-pec, RNA in situ) PMID:24047589
- mycbp2: (Adult, RT-PCR) PMID:20143133
- myf5: (Pharyngula:Prim-5, RNA in situ) PMID:23466355
- myh7: (Adult, RT-PCR) PMID:20339120
- myh7ba: (Adult, RT-PCR) PMID:41463443
- myha: (Adult, RT-PCR) PMID:41463443
- myhb: (Adult, RT-PCR) PMID:41463443; (Juvenile:Days 30-44, RT-PCR) PMID:41463443
- myhz1.1l: (Adult, RT-PCR) PMID:41463443; (Juvenile:Days 30-44, RT-PCR) PMID:41463443
- myhz2: (Adult, RT-PCR) PMID:41463443; (Pharyngula:Prim-5, RNA in situ) PMID:19211926; 2 more
- mylpfa: (Adult, RT-PCR) PMID:41463443; (Adult, RT-PCR) PMID:27580812; 1 more
- mylpfb: (Adult, RT-PCR) PMID:41463443; (Adult, RT-PCR) PMID:36979489
- myod1: (Pharyngula:Prim-5, RNA in situ) PMID:23466355; (Pharyngula:Prim-5, RNA in situ) PMID:27377701; 1 more
- myog (myogenin): (Hatching:Long-pec, RNA in situ) PMID:23466355; (Pharyngula:Prim-5, RNA in situ) PMID:23466355; 1 more
- myot: (Hatching:Long-pec, RNA in situ) PMID:25866181; (Pharyngula:Prim-5, RNA in situ) PMID:25866181
- naca: (Pharyngula:Prim-5, RNA in situ) PMID:19211926; (Segmentation:5-9 somites, RNA in situ) PMID:19211926; 1 more
- ndufb8: (Adult, western) PMID:33644064
- neo1a (neogenin 1a): (Adult, RT-PCR) PMID:12351191; (Adult, RT-PCR) PMID:21283739
- oatx: (Adult, RT-PCR) PMID:27519738
- obscna: (Hatching:Long-pec, immunohistochemistry) PMID:16779859
- obscnb: (Hatching:Long-pec, immunohistochemistry) PMID:16779859
- optn: (Hatching:Long-pec, RNA in situ) PMID:26740941; (Pharyngula:Prim-5, RNA in situ) PMID:26740941; 1 more
- orai1a: (Adult, RT-PCR) PMID:30889933
- orai1b: (Adult, RT-PCR) PMID:30889933
- orai2: (Adult, RT-PCR) PMID:30889933
- pbx1a: (Adult, RT-PCR) PMID:20108353
- pdlim7: (Pharyngula:Prim-5, RNA in situ) PMID:19895804
- pik3r2: (Adult, RT-PCR) PMID:34439993
- pik3r3b: (Adult, RT-PCR) PMID:34439993
- pik3r4: (Adult, RT-PCR) PMID:34439993
- pmaip1: (Adult, RT-PCR) PMID:34439993
- popdc2: (Adult, RT-PCR) PMID:22290329
- ppargc1a: (Adult, RT-PCR) PMID:34439993; (Adult, RT-PCR) PMID:30252882
- ppm1f: (Adult, western) PMID:19527677
- prkaa1: (Adult, RT-PCR) PMID:34439993
- ptch2: (Pharyngula:Prim-5, RNA in situ) PMID:29754802
- rac3b: (Adult, RT-PCR) PMID:34439993
- rbfox1: (Adult, RT-PCR) PMID:26116573
- rbfox1l: (Adult, immunohistochemistry) PMID:28279710; (Juvenile:Days 45-89, immunohistochemistry) PMID:28279710
- rbfox2: (Adult, immunohistochemistry) PMID:28279710; (Juvenile:Days 45-89, immunohistochemistry) PMID:28279710
- reep1: (Adult, RT-PCR) PMID:32315314
- rgma: (Adult, RT-PCR) PMID:21283739
- rgmb: (Adult, RT-PCR) PMID:21283739
- rgmd: (Adult, RT-PCR) PMID:21283739
- rtn2a: (Pharyngula:Prim-5, RNA in situ) PMID:25231762
- rtn2b: (Pharyngula:Prim-5, RNA in situ) PMID:25231762
- rxraa: (Adult, RT-PCR) PMID:32064346
- scn4aa: (Adult, RT-PCR) PMID:20339120
- scn4ab: (Adult, RT-PCR) PMID:20339120
- scn5lab: (Adult, RT-PCR) PMID:20339120
- sgcd: (Hatching:Long-pec, RNA in situ) PMID:19800866
- slc22a13b (solute carrier family 22 member 13b): (Adult, RT-PCR) PMID:27519738
- slc22a16: (Adult, RT-PCR) PMID:27519738
- slc22a2 (solute carrier family 22 member 2): (Adult, RT-PCR) PMID:27519738
- slc22a4: (Adult, RT-PCR) PMID:27519738
- slc22a5: (Adult, RT-PCR) PMID:27519738
- slc22a6l: (Adult, RT-PCR) PMID:27519738
- slc22a7a: (Adult, RT-PCR) PMID:27519738
- slc22a7b.1: (Adult, RT-PCR) PMID:27519738
- slc22a7b.2: (Adult, RT-PCR) PMID:27519738
- slc22a7b.3: (Adult, RT-PCR) PMID:27519738
- slco1d1: (Adult, RT-PCR) PMID:24126916; (Adult, RT-PCR) PMID:19931635
- slco1e1: (Adult, RT-PCR) PMID:19931635
- slco2a1: (Adult, RT-PCR) PMID:19931635
- slco2b1: (Adult, RT-PCR) PMID:19931635
- slco3a1a: (Adult, RT-PCR) PMID:19931635
- slco3a1b: (Adult, RT-PCR) PMID:19931635
- slco5a1a: (Adult, RT-PCR) PMID:19931635
- smyd1a: (Pharyngula:Prim-5, RNA in situ) PMID:24466251; (Hatching:Long-pec, RNA in situ) PMID:24466251; 1 more
- smyd1b: (Pharyngula:Prim-5, RNA in situ) PMID:21852424
- smyd5: (Adult, RT-PCR) PMID:27377701
- smyhc1: (Pharyngula:Prim-5, RNA in situ) PMID:19211926; (Pharyngula:Prim-5, RNA in situ) PMID:24068325; 2 more
- smyhc2: (Adult, RT-PCR) PMID:41463443
- snx13: (Adult, RT-PCR) PMID:25295779
- sod1: (Adult, western) PMID:20504969
- sox6: (Adult, RT-PCR) PMID:41463443; (Juvenile:Days 30-44, RT-PCR) PMID:41463443
- spartb: (Adult, RT-PCR) PMID:32315314
- sqstm1: (Adult, RT-PCR) PMID:41890904; (Adult, RT-PCR) PMID:34439993
- stim1a (stromal interaction molecule 1a): (Adult, RT-PCR) PMID:30889933
- stim1b (stromal interaction molecule 1b): (Adult, RT-PCR) PMID:30889933
- stim2a: (Adult, RT-PCR) PMID:30889933
- stim2b: (Adult, RT-PCR) PMID:30889933
- syne3 (spectrin repeat containing, nuclear envelope family member 3): (Pharyngula:Prim-5, RNA in situ) PMID:21303928
- tcap (titin-cap (telethonin)): (Larval:Day 4, RNA in situ) PMID:30826063; (Larval:Protruding-mouth, RNA in situ) PMID:30826063
- tgm2a (transglutaminase 2, C polypeptide A): (Pharyngula:Prim-5, RNA in situ) PMID:25231762
- thraa: (Adult, RT-PCR) PMID:27580812
- thrb: (Adult, RT-PCR) PMID:27580812
- tmem43: (Adult, RT-PCR) PMID:36076925
- tncb: (Adult, RT-PCR) PMID:34439993
- tnnc1a: (Adult, RT-PCR) PMID:23881286
- tnnc1b: (Adult, RT-PCR) PMID:23881286; (Hatching:Long-pec, RNA in situ) PMID:20925115; 1 more
- tnnc2.2: (Hatching:Long-pec, RNA in situ) PMID:20925115; (Adult, RT-PCR) PMID:41463443; 1 more
- tomm70: (Adult, RT-PCR) PMID:25022898
- tp53: (Adult, RT-PCR) PMID:34439993; (Adult, western) PMID:34439993
- tpm1 (tropomyosin 1 (alpha)): (Adult, RT-PCR) PMID:27998020
- tpm2: (Adult, RT-PCR) PMID:27998020
- tpm3: (Adult, RT-PCR) PMID:27998020
- tpm4a: (Hatching:Long-pec, RNA in situ) PMID:19800866; (Adult, RT-PCR) PMID:27998020
- trdn: (Pharyngula:Prim-5, RNA in situ) PMID:34575879; (Hatching:Long-pec, RNA in situ) PMID:34575879
- trim101: (Adult, RT-PCR) PMID:25448676
- trim55a: (Adult, RT-PCR) PMID:25448676
- trim55b: (Adult, RT-PCR) PMID:25448676
- trim63a (tripartite motif containing 63a): (Adult, RT-PCR) PMID:41890904; (Adult, RT-PCR) PMID:25448676; 1 more
- trim63b: (Adult, RT-PCR) PMID:34439993; (Adult, RT-PCR) PMID:25448676
- tsc1b: (Adult, RT-PCR) PMID:34439993
- tsc2: (Adult, RT-PCR) PMID:34439993
- ttn.1: (Adult, RT-PCR) PMID:27725266
- ttn.2: (Adult, immunohistochemistry) PMID:22985877; (Pharyngula:Prim-5, RNA in situ) PMID:26473617; 3 more
- tuba1c (tubulin, alpha 1c): (Adult, RT-PCR) PMID:34439993
- ube4b: (Adult, RT-PCR) PMID:22174917
- unc45b: (Pharyngula:Prim-5, RNA in situ) PMID:39760245
- uqcc6: (Pharyngula:Prim-5, RNA in situ) PMID:32161263
- vcp (valosin containing protein): (Adult, RT-PCR) PMID:36979489
- vdac1 (voltage-dependent anion channel 1): (Adult, western) PMID:33644064; (Adult, immunohistochemistry) PMID:33644064
- vim (vimentin): (Adult, RT-PCR) PMID:33820917
- vwf: (Adult, RT-PCR) PMID:34439993
- wdr37: (Pharyngula:Prim-5, RNA in situ) PMID:31327510
- wfs1a: (Pharyngula:Prim-5, RNA in situ) PMID:35325133
- xirp1: (Larval:Day 5, immunohistochemistry) PMID:22355335; (Pharyngula:Prim-5, RNA in situ) PMID:22355335
- xirp2a: (Pharyngula:Prim-5, RNA in situ) PMID:22355335
- xirp2b: (Pharyngula:Prim-5, RNA in situ) PMID:22355335

Further genes annotated to more specific terms (105):
alcama, alcamb, ano1a, ano1b, aspolin, bag3, ccn1l1, cct4, cd151, cdkn1ca, chchd10, cited4b, col6a1, dag1, dmd, dpf3, efemp2a, en1a, en2a, esrra, fhl1b, fitm2, flnca, flncb, fxr1,
gja2, gnrh2, gnrh3, gnrhr3, gnrhr4, gpx4b, hhip, homer1b, hsp90aa1.2, hspb7, im:7152855, itga7, jam3b, lama2, lamb2, lamc1, lbx1a, lbx2, mb, mef2ca, mef2d, met, mir22b, mir3906, mob4,
mybpc1, myf6, myhc4, myhz1.1, myhz1.3, myl10, mymk, myo18ab, myo18b, myoz2b, nexn, notum2, nppa, nr5a2, ntmt1, p2rx5, p4ha3, park7, pax3a, pax3b, ppdpfa, ppp2r3b, prdm1a, prox1a, pygma,
pygmb, rbm24a, rdh12, rdh5, rdh8a, rtn4a, ryr1a, ryr1b, ryr3, scn1ba, sh3gl1b, si:ch211-142k18.1, six1a, six1b, smpx, smyhc1l, srfa, srlb, stac3, tbx6, tnnt1, tnnt2c, tnnt3a, tnnt3b, tp73,
tpcn2, tpma, vgll2b, vtg7, xpo4

Structure: skeletal muscle
Muscle, composed of long cylindrical, multinucleated cells that attaches to the skeleton via tendons.
Identifier: ZFA:0005277
Parent terms: is a muscle
Child terms with annotated genes: adductor muscle (5); abductor muscle (5); skeletal muscle cell (142)
